osteochondrodysplasia
Homo sapiens, GenCC gene-disease validity submissions

Identifier: MONDO:0005516

Genes (1):
- GNPNAT1 (glucosamine-phosphate N-acetyltransferase 1): limited (autosomal recessive, Franklin by Genoox) PMID:32591345
